# sensory perception of touch

Organism: Danio rerio
Source: Gene Ontology annotations
Aspect: biological process
Evidence codes: IGI genetic interaction

The series of events required for an organism to receive a touch stimulus, convert it to a molecular signal, and recognize and characterize the signal. This is a neurological process. The perception of touch in animals is mediated by mechanoreceptors in the skin and mucous membranes and is the sense by which contact with objects gives evidence as to certain of their qualities. Different types of touch can be perceived (for example, light, coarse, pressure and tickling) and the stimulus may be external or internal (e.g. the feeling of a full stomach).

Genes annotated directly (1):
- sema5ba (sema domain, seven thrombospondin repeats (type 1 and type 1-like), transmembrane domain (TM) and short cytoplasmic domain, (semaphorin) 5Ba): acts upstream of or within, IGI with ZFIN:ZDB-MRPHLNO-171204-1 PMID:26733807

Identifier: GO:0050975
Synonyms: perception of touch; tactile sense; taction; tactition
Parent terms: is a sensory perception of mechanical stimulus
